hemidesmosome assembly (GO:0031581)
Caenorhabditis elegans, WormEnrichr library Coexpression Predicted GO Biological Process 2018

Set type: genes predicted for the term from their co-expression with genes already linked to it

Genes (200):
aat-3, afd-1, ain-2, ajm-1, alg-1, alg-2, ama-1, ani-1, apa-2, arid-1, atg-2, atm-1, atx-2, C14B9.2, cam-1, cand-1, cbp-1, ccr-4, cdc-25.2, cdh-3, cdh-4, ced-11, chd-3, cht-1, clec-78,
cmtr-1, cnt-2, coh-1, col-99, cpt-1, crb-1, csk-1, cst-2, daf-3, dcp-66, ddr-1, dgn-1, dlg-1, dpy-22, dpy-27, dpy-28, dys-1, ebax-1, ebp-1, eef-1A.2, efn-4, egl-27, egl-46, elc-1, elks-1,
emb-5, emb-9, epg-7, epi-1, F55F10.1, fzr-1, gck-4, gei-4, gex-2, git-1, gpb-1, grdn-1, hbl-1, hecd-1, hlb-1, hmp-1, hmr-1, hpo-11, hsp-3, jac-1, jmjd-3.1, lam-1, lam-2, ldb-1, let-2,
let-413, let-418, let-526, let-711, let-765, lgl-1, lin-13, lin-17, lin-36, lin-38, lin-59, lin-66, lit-1, lrch-1, lrk-1, lrp-2, mab-20, madd-2, magi-1, mcd-1, mel-11, mel-28, mep-1, mig-10, mig-15,
mig-6, mrck-1, mtm-3, myrf-2, nhl-2, nhr-25, nid-1, npp-3, nsy-1, ntl-4, nurf-1, par-1, pat-3, pbrm-1, pdi-2, pezo-1, pha-4, piki-1, pkn-1, plx-1, plx-2, pop-1, pqn-80, prp-8, ptp-3,
ptrn-1, R09E10.5, rbc-1, rga-4, rho-1, sam-10, sax-3, sax-7, sca-1, scc-2, scc-3, sdc-3, sdn-1, sea-2, sec-16A.2, sel-2, set-16, set-26, sfa-1, sftb-1, shn-1, sid-3, sma-1, sma-9, snrp-200,
sop-2, sor-1, spat-3, spc-1, spdl-1, spt-5, sptf-3, src-1, ssl-1, sup-26, sup-37, swsn-1, syd-2, syg-1, syg-2, tam-1, ten-1, tftc-1, tlk-1, tln-1, toca-1, tol-1, top-2, trr-1, tsg-101,
tub-2, uggt-1, unc-116, unc-33, unc-34, unc-40, unc-44, unc-5, unc-51, unc-53, unc-70, unc-73, unc-84, vab-1, vab-10, vav-1, ver-3, vps-15, vps-50, wnk-1, xpo-1, xrn-1, zfh-2, zfp-1, zoo-1
